Curated gene-disease associations, DisGeNET
Organism: Homo sapiens

Aphasia, Global: L1CAM, PLAT
Aphasia, Graphomotor: L1CAM, PLAT
Aphasia, Intellectual: L1CAM, PLAT
Aphasia, Mixed: L1CAM, PLAT
Aphasia, Post-Ictal: L1CAM, PLAT
Aphasia, Post-Traumatic: L1CAM, PLAT
Aphasia, Progressive: L1CAM, PLAT
Aphasia, Semantic: L1CAM, PLAT
Aphasia, Syntactical: L1CAM, PLAT
Aplasia of Lacrimal and Salivary Glands: FGF10
Aplasia/Hypoplasia of the thumb: FIG4
Apnea: SLC6A5, BCHE, HTR1A
Apnea, Postanesthetic: BCHE
Apolipoprotein A-I deficiency: ABCA1, APOA1
Apolipoprotein C-II Deficiency (disorder): APOC2, LPL
Apolipoprotein C-III Deficiency: APOC3
Apparent mineralocorticoid excess: HSD11B2, PRKAR1A
Appendicitis: IL10, IFNG
Appetite Disorders: UTS2
Apraxia of Phonation: FOXP2, CHD3, BCL11A
Apraxia, Articulatory: BCL11A, FOXP2
Apraxia, Developmental Verbal: FOXP2, BCL11A
Apraxia, Facial-Oral: BCL11A, FOXP2
Apraxia, Gestural: BCL11A, FOXP2
Apraxia, Motor: BCL11A, FOXP2
Apraxia, Oral: FOXP2, BCL11A
Apraxia, Verbal: FOXP2, BCL11A
Apraxias: FOXP2, BCL11A
Aprosencephaly: THAS, TRIM36
Aprosodia: GRIN2A, TTPA, MFSD2A
Arakawa syndrome 2: MTR
Arenaviridae Infections: TFRC
Arginine:Glycine Amidinotransferase Deficiency: GATM
Argininosuccinic Acid Synthetase Deficiency Disease, Partial: ASS1
Argininosuccinic Acid Synthetase Deficiency, Complete: ASS1
Argininosuccinic Aciduria: ASL
Arhinia, choanal atresia, and microphthalmia: SMCHD1
Arnold Chiari Malformation: ERF, FUZ
Arnold-Chiari Malformation, Type I: DKK1, ERF
Arnold-Chiari Malformation, Type III: ERF
